Primary hypomagnesemia-refractory seizures-intellectual disability syndrome
Homo sapiens, Orphanet rare diseases and associated genes

A rare genetic disorder of magnesium transport characterized by infantile onset of generalized seizures and severe hypomagnesemia due to massive renal magnesium wasting. Seizures persist despite magnesium supplementation and are associated with significant global developmental delay and intellectual disability. Brain MRI may show reduced cerebral volume.

Identifier: ORPHA:564178
Parent terms: is a Disorder of magnesium transport; is a Neurometabolic disease; is a Monogenic disease with epilepsy; is a Rare syndromic intellectual disability without multiple congenital anomalies/dysmorphic syndrome; is a Genetic renal tubular disease; is a Rare renal tubular disease

Associated genes (1):
- ATP1A1 (ATPase Na+/K+ transporting subunit alpha 1): disease-causing germline mutation(s), PMID:30388404
